Signature: Brain_Hoelzinger05_100genes
Species: Homo sapiens
Database: GeneSigDB
Description: Supplemental Material  2a.  Genes down-regulated during invasion. I/C = average cDNA microarray ratios of invasive cells over tumor core cells.
Tissue: Brain
Study organism: Human
Platform: Custom cDNA Array
Source paper: PMID 15720813, TableS2a1

Genes (79):
SERPINB2, EZR, SPEG, EGFR, CLIC1, CD68, IQGAP1, AP1G1, PSIP1, TP53I3, IGFBP2, HNRNPF, CAPG, CAV1, PLP2, CMC4, EIF2B2, MUC1, ST14, UBD, EYA2, APOE, PFN1, IGFBP5, MSN,
PNPLA4, RHBDF1, PTGER4, PIM1, NR2F1, CYFIP1, FCER1G, RFC3, DEPP1, ACAD11, CKS2, ABCC3, FCGR3A, ZMYM6, BCL2A1, PTGS1, VIM, CD163, RPL10, DENND2B, TNC, VCAM1, IFI16, DHX38, RGS16,
TMEM234, ITPRIP, DYRK3, LMO2, GAB1, AKAP12, CA3, MT1X, HLA-DRA, MNDA, JUNB, CASP4, VEGFA, PLEK, ABL1, HLA-DQB1, TPD52, ALOX15B, SERPINH1, NFKBIA, EGR1, MT2A, TMEM219, DST, DNAJB1,
TMED9, SRPX, TK2, POSTN
